RP11-160E2.13
Homo sapiens, miEAA, NPInter precursor

microRNAs (2):
- hsa-mir-4651
- hsa-mir-646
